Organism: Homo sapiens
Source: DisGeNET, curated associations
Class: Sign or Symptom

Associated genes (86):
- GCH1 (GTP cyclohydrolase 1): score 0.70; CTD, GENOMICS_ENGLAND; 2 papers
- SERAC1 (serine active site containing 1): score 0.62; CTD, GENOMICS_ENGLAND; 4 papers
- PRKRA (protein activator of interferon induced protein kinase EIF2AK2): score 0.60; CTD, GENOMICS_ENGLAND; 3 papers
- THAP1 (THAP domain containing 1): score 0.60; CTD, GENOMICS_ENGLAND; 2 papers
- ATP1A3 (ATPase Na+/K+ transporting subunit alpha 3): score 0.50; CTD; 1 papers
- TOR1A (torsin family 1 member A): score 0.50; CTD; 3 papers
- TH (tyrosine hydroxylase): score 0.50; CTD; 1 papers
- KMT2B (lysine methyltransferase 2B): score 0.50; CTD; 1 papers
- TUBB4A (tubulin beta 4A class IVa): score 0.50; GENOMICS_ENGLAND; 3 papers
- PANK2 (pantothenate kinase 2): score 0.50; GENOMICS_ENGLAND; 1 papers
- PRKN (parkin RBR E3 ubiquitin protein ligase): score 0.49; GENOMICS_ENGLAND; 2 papers
- CACNA1A (calcium voltage-gated channel subunit alpha1 A): score 0.48; GENOMICS_ENGLAND; 1 papers
- ADCY5 (adenylate cyclase 5): score 0.47; GENOMICS_ENGLAND; 1 papers
- ARX (aristaless related homeobox): score 0.46; GENOMICS_ENGLAND; 2 papers
- SLC2A1 (solute carrier family 2 member 1): score 0.45; GENOMICS_ENGLAND; 3 papers
- SLC30A10 (solute carrier family 30 member 10): score 0.45; CTD; 1 papers
- ADAR (adenosine deaminase RNA specific): score 0.44; GENOMICS_ENGLAND; 3 papers
- ATP13A2 (ATPase cation transporting 13A2): score 0.44; GENOMICS_ENGLAND; 2 papers
- GCDH (glutaryl-CoA dehydrogenase): score 0.43; GENOMICS_ENGLAND; 2 papers
- FA2H (fatty acid 2-hydroxylase): score 0.43; GENOMICS_ENGLAND; 1 papers
- ATM (ATM serine/threonine kinase): score 0.42; GENOMICS_ENGLAND; 0 papers
- SUCLA2 (succinate-CoA ligase ADP-forming subunit beta): score 0.42; GENOMICS_ENGLAND; 0 papers
- WDR45 (WD repeat domain 45): score 0.42; GENOMICS_ENGLAND; 2 papers
- PINK1 (PTEN induced kinase 1): score 0.42; GENOMICS_ENGLAND; 1 papers
- PSEN1 (presenilin 1): score 0.41; GENOMICS_ENGLAND; 2 papers
- SLC20A2 (solute carrier family 20 member 2): score 0.41; GENOMICS_ENGLAND; 1 papers
- ZNF142 (zinc finger protein 142): score 0.41; GENOMICS_ENGLAND; 1 papers
- FBXO7 (F-box protein 7): score 0.41; GENOMICS_ENGLAND; 1 papers
- APTX (aprataxin): score 0.41; GENOMICS_ENGLAND; 1 papers
- DCAF17 (DDB1 and CUL4 associated factor 17): score 0.41; GENOMICS_ENGLAND; 0 papers
- SLC19A3 (solute carrier family 19 member 3): score 0.41; GENOMICS_ENGLAND; 0 papers
- C19orf12 (chromosome 19 open reading frame 12): score 0.41; GENOMICS_ENGLAND; 1 papers
- ARSA (arylsulfatase A): score 0.40; GENOMICS_ENGLAND; 0 papers
- ATP1A2 (ATPase Na+/K+ transporting subunit alpha 2): score 0.40; GENOMICS_ENGLAND; 2 papers
- AUH (AU RNA binding methylglutaconyl-CoA hydratase): score 0.40; GENOMICS_ENGLAND; 1 papers
- CACNA1E (calcium voltage-gated channel subunit alpha1 E): score 0.40; GENOMICS_ENGLAND; 1 papers
- CYP27A1 (cytochrome P450 family 27 subfamily A member 1): score 0.40; GENOMICS_ENGLAND; 1 papers
- FOXG1 (forkhead box G1): score 0.40; GENOMICS_ENGLAND; 1 papers
- GAMT (guanidinoacetate N-methyltransferase): score 0.40; GENOMICS_ENGLAND; 1 papers
- GNAL (G protein subunit alpha L): score 0.40; CTD; 1 papers
- HPRT1 (hypoxanthine phosphoribosyltransferase 1): score 0.40; GENOMICS_ENGLAND; 1 papers
- KCNQ2 (potassium voltage-gated channel subfamily Q member 2): score 0.40; GENOMICS_ENGLAND; 0 papers
- MAT1A (methionine adenosyltransferase 1A): score 0.40; GENOMICS_ENGLAND; 1 papers
- MPV17 (mitochondrial inner membrane protein MPV17): score 0.40; GENOMICS_ENGLAND; 0 papers
- PDGFRB (platelet derived growth factor receptor beta): score 0.40; GENOMICS_ENGLAND; 2 papers
- PLP1 (proteolipid protein 1): score 0.40; GENOMICS_ENGLAND; 1 papers
- PTS (6-pyruvoyltetrahydropterin synthase): score 0.40; GENOMICS_ENGLAND; 2 papers
- QDPR (quinoid dihydropteridine reductase): score 0.40; GENOMICS_ENGLAND; 2 papers
- PDHX (pyruvate dehydrogenase complex component X): score 0.40; GENOMICS_ENGLAND; 1 papers
- RNASEH2A (ribonuclease H2 subunit A): score 0.40; GENOMICS_ENGLAND; 1 papers
- NPC2 (NPC intracellular cholesterol transporter 2): score 0.40; GENOMICS_ENGLAND; 1 papers
- AFG3L2 (AFG3 like matrix AAA peptidase subunit 2): score 0.40; GENOMICS_ENGLAND; 0 papers
- TREX1 (three prime repair exonuclease 1): score 0.40; GENOMICS_ENGLAND; 1 papers
- SAMHD1 (SAM and HD domain containing deoxynucleoside triphosphate triphosphohydrolase 1): score 0.40; GENOMICS_ENGLAND; 1 papers
- CHMP2B (charged multivesicular body protein 2B): score 0.40; GENOMICS_ENGLAND; 1 papers
- TPK1 (thiamin pyrophosphokinase 1): score 0.40; GENOMICS_ENGLAND; 1 papers
- MMADHC (metabolism of cobalamin associated D): score 0.40; GENOMICS_ENGLAND; 0 papers
- GTPBP2 (GTP binding protein 2): score 0.40; GENOMICS_ENGLAND; 0 papers
- FOXRED1 (FAD dependent oxidoreductase domain containing 1): score 0.40; GENOMICS_ENGLAND; 0 papers
- MCOLN1 (mucolipin TRP cation channel 1): score 0.40; GENOMICS_ENGLAND; 1 papers
- MYORG (myogenesis regulating glycosidase): score 0.40; GENOMICS_ENGLAND; 1 papers
- RNASEH2B (ribonuclease H2 subunit B): score 0.40; GENOMICS_ENGLAND; 1 papers
- RNASEH2C (ribonuclease H2 subunit C): score 0.40; GENOMICS_ENGLAND; 1 papers
- PNPT1 (polyribonucleotide nucleotidyltransferase 1): score 0.40; GENOMICS_ENGLAND; 1 papers
- EARS2 (glutamyl-tRNA synthetase 2, mitochondrial): score 0.40; GENOMICS_ENGLAND; 0 papers
- SDHAF1 (succinate dehydrogenase complex assembly factor 1): score 0.40; GENOMICS_ENGLAND; 1 papers
- ANO3 (anoctamin 3): score 0.36; CTD; 0 papers
- COL6A3 (collagen type VI alpha 3 chain): score 0.34; CTD; 0 papers
- CIZ1 (CDKN1A interacting zinc finger protein 1): score 0.34; CTD; 1 papers
- ACTB (actin beta): score 0.32; CTD; 1 papers
- CP (ceruloplasmin): score 0.31; GENOMICS_ENGLAND; 1 papers
- SCP2 (sterol carrier protein 2): score 0.31; CTD; 1 papers
- CHRNA4 (cholinergic receptor nicotinic alpha 4 subunit): score 0.30; CTD; 1 papers
- CYP2D6 (cytochrome P450 family 2 subfamily D member 6 (gene/pseudogene)): score 0.30; CTD; 1 papers
- DDC (dopa decarboxylase): score 0.30; GENOMICS_ENGLAND; 2 papers
- DLAT (dihydrolipoamide S-acetyltransferase): score 0.30; GENOMICS_ENGLAND; 1 papers
- ERCC6 (ERCC excision repair 6, chromatin remodeling factor): score 0.30; GENOMICS_ENGLAND; 1 papers
- MR1 (major histocompatibility complex, class I-related): score 0.30; GENOMICS_ENGLAND; 0 papers
- PTEN (phosphatase and tensin homolog): score 0.30; GENOMICS_ENGLAND; 0 papers
- SUOX (sulfite oxidase): score 0.30; GENOMICS_ENGLAND; 0 papers
- AP1S2 (adaptor related protein complex 1 subunit sigma 2): score 0.30; GENOMICS_ENGLAND; 2 papers
- FASTKD2 (FASTK mitochondrial RNA regulator 2): score 0.30; GENOMICS_ENGLAND; 0 papers
- TREM2 (triggering receptor expressed on myeloid cells 2): score 0.30; GENOMICS_ENGLAND; 2 papers
- L2HGDH (L-2-hydroxyglutarate dehydrogenase): score 0.30; GENOMICS_ENGLAND; 1 papers
- SLC46A1 (solute carrier family 46 member 1): score 0.30; GENOMICS_ENGLAND; 0 papers
- VPS37A (VPS37A subunit of ESCRT-I): score 0.30; GENOMICS_ENGLAND; 1 papers

Disease: Dystonia
UMLS: C0013421
